Organism: Danio rerio
Source: FishEnrichr library Phenotype GeneRIF
Set type: genes linked to the term through PubMed papers that mention both

Genes (13):
- bhlhe41 (basic helix-loop-helix family, member e41)
- galr2b (galanin receptor 2b)
- lrrk2 (leucine-rich repeat kinase 2)
- robo1 (roundabout, axon guidance receptor, homolog 1 (Drosophila))
- robo2 (roundabout, axon guidance receptor, homolog 2 (Drosophila))
- robo3 (roundabout, axon guidance receptor, homolog 3 (Drosophila))
- sema3d (sema domain, immunoglobulin domain (Ig), short basic domain, secreted, (semaphorin) 3D)
- shha (sonic hedgehog signaling molecule a)
- slit1a (slit homolog 1a (Drosophila))
- slit2 (slit homolog 2 (Drosophila))
- slit3 (slit homolog 3 (Drosophila))
- sst1.1 (somatostatin 1, tandem duplicate 1)
- sst6.1 (somatostatin family member 6.1)

Gene list: postoptic commissure
